Organism: Arabidopsis thaliana
Source: Gene Ontology annotations
Aspect: cellular component
Evidence codes: IBA biological aspect of ancestor; IDA direct assay; IEA electronic annotation

Genes annotated directly (5):
- AT3G57060 (binding protein): is active in, IBA
- ATB' BETA (Protein phosphatase 2A regulatory B subunit family protein): colocalizes with, IDA PMID:30061120
- ATB' ALPHA (Protein phosphatase 2A regulatory B subunit family protein): colocalizes with, IDA PMID:30061120
- CENP-C (centromere protein C): located in, IEA
- AT4G15890 (binding protein): is active in, IBA

Further genes annotated to more specific terms (32):
- AT1G01715 (uncharacterized protein)
- AT1G61000 (kinetochore protein)
- AT1G69400 (Transducin/WD40 repeat-like superfamily protein)
- AT2G04235 (uncharacterized protein)
- AT2G20635 (protein kinase and Mad3-BUB1-I domain-containing protein)
- AT2G24970 (spindle/kinetochore-associated protein)
- AT3G08880 (plectin-like protein)
- AT3G10180 (P-loop containing nucleoside triphosphate hydrolases superfamily protein)
- AT3G23910 (reverse transcriptase-like protein)
- AT3G24255 (RNA-directed DNA polymerase (reverse transcriptase)-related family protein)
- AT3G27520 (cryptic loci regulator)
- AT3G48210 (kinetochore protein)
- AT3G54630 (kinetochore protein)
- AT3G57910 (D111/G-patch domain-containing protein)
- AT3G60660 (spindle/kinetochore-associated-like protein)
- AT4G00525 (uncharacterized protein)
- AT5G05510 (Mad3/BUB1 homology region 1)
- AT5G06590 (uncharacterized protein)
- AT5G10710 (centromere protein O)
- ATZW10 (centromere/kinetochore protein, putative (ZW10))
- BUB3.1 (Transducin/WD40 repeat-like superfamily protein)
- BUB3.2 (Transducin/WD40 repeat-like superfamily protein)
- BUBR1 (BUB1-related (BUB1: budding uninhibited by benzymidazol 1))
- EMB3006 (embryo defective 3006)
- GIP1
- MAD1 (mitotic checkpoint family protein)
- MAD2 (DNA-binding HORMA family protein)
- MIS12 (minichromosome instability 12 (mis12)-like protein)
- MOR1 (ARM repeat superfamily protein)
- PPK1 (putative protein kinase 1)
- TTN9 (titan9)
- ZCF125 (P-loop containing nucleoside triphosphate hydrolases superfamily protein)

GO term: condensed chromosome, centromeric region
The region of a condensed chromosome that includes the centromere and associated proteins, including the kinetochore. In monocentric chromosomes, this region corresponds to a single area of the chromosome, whereas in holocentric chromosomes, it is evenly distributed along the chromosome.
Identifier: GO:0000779
Synonyms: condensed chromosome, centric region
Parent terms: is a chromosome, centromeric region; part of condensed chromosome
Child terms with annotated genes: kinetochore (33)
